Organism: Homo sapiens
Source: miEAA, NPInter mature

microRNAs (2):
hsa-miR-495-3p, hsa-miR-5688

microRNA set: RP11-544L8 B.4
